# negative regulation of serine-type endopeptidase activity (GO:1900004)

Organism: Homo sapiens
Source: miEAA, GO Annotations mature

microRNAs (1):
hsa-miR-19b-3p
